# preribosome, small subunit precursor

Organism: Caenorhabditis elegans
Source: Gene Ontology annotations
Aspect: cellular component
Evidence codes: IBA biological aspect of ancestor; IEA electronic annotation

A preribosomal complex consisting of 20S pre-rRNA, ribosomal proteins including late-associating small subunit proteins, and associated proteins; a precursor of the eukaryotic cytoplasmic small ribosomal subunit.

Genes annotated directly (2):
- nobh-1 (RNA-binding protein NOB1): part of, IBA; IEA
- rrp-1 (Ribosomal RNA processing protein 1 homolog): part of, IEA

Genes annotated directly: part of, IBA (6):
riok-2, riok-3, T23D8.3, riok-1, ZK792.5, byn-1

Further genes annotated to more specific terms (2):
- nol-14 (Nucleolar protein 14)
- T20B12.3 (nucleolar complex associated 4)

Identifier: GO:0030688
Parent terms: is a preribosome
Child terms with annotated genes: Noc4p-Nop14p complex (2)
